Organism: Homo sapiens
Source: TransmiR v3, ChIP-seq

Level 1: binding at a predicted promoter (22):
- hsa-let-7c
- hsa-mir-10396a
- hsa-mir-10401
- hsa-mir-12119
- hsa-mir-12136
- hsa-mir-125b-2
- hsa-mir-3188
- hsa-mir-3648-1
- hsa-mir-3648-2
- hsa-mir-4259
- hsa-mir-4530
- hsa-mir-4761
- hsa-mir-4793
- hsa-mir-548e
- hsa-mir-623
- hsa-mir-6724-1
- hsa-mir-6724-3
- hsa-mir-6846
- hsa-mir-7973-1
- hsa-mir-8070
- hsa-mir-8087
- hsa-mir-99a

Level 2: binding at a promoter supported by high-throughput data (3):
- hsa-mir-33a
- hsa-mir-5692b
- hsa-mir-612

Transcription factor: CREB5 (cAMP responsive element binding protein 5)
